Compound: CLOPROSTENOL
Species: Homo sapiens
Database: Probes & Drugs

Targets (5):
- PTGER3 (prostaglandin E receptor 3): biochemical pActivity 8.36
- PTGFR (prostaglandin F receptor): biochemical pActivity 9.33
- SLCO2A1 (solute carrier organic anion transporter family member 2A1): biochemical pActivity 5.21
- PTGER1 (prostaglandin E receptor 1): biochemical pActivity 6.09
- PTGER4 (prostaglandin E receptor 4): biochemical pActivity 5.04
